Allergic autoimmune thyroiditis
Homo sapiens, Enrichr library Rare Diseases GeneRIF ARCHS4 Predictions

Set type: genes associated with a disease
Resource: https://www.ncbi.nlm.nih.gov/gene/about-generif

Genes (200):
ABHD12B, ABTB3, ACVRL1, ADGRG1, ADM2, AFAP1L2, AK3P5, AKT2, ALS2CL, AP1M2, ARHGEF5, ATOH8, ATP13A4, ATP1A4, B3GNT3, BICDL2, BMP8A, C13orf42, C15orf40, C16orf89, C6orf132, CA5A, CARD14, CCDC24, CD24,
CDC42BPG, CDC50B, CDH1, CDH16, CDH5, CDKL4, CGN, CHST12, CLDN3, CLDN4, CLDN6, CLDN7, CLIC3, CMTM4, CNKSR1, COL9A3, CORO2A, CRB3, CTD-2182N23.1, CTD-2521M24.4, CYP2S1, CYP4F22, DAPK2, DIO1, DMKN,
DOCK6, DOCK9, DUOX1, DUOXA1, EMBP1, EPB41L4B, EPCAM, EPHA1, EPN1, ESAM, F11R, FAM167A, FAM221A, FAXDC2, FBLIM1, FCGBP, FGD5, FNDC1, FOXE1, FUT2, GALNT18, GATD1, GCNT3, GJA4, GPX3,
GRTP1, HES3, HSPG2, IL12RB1, IL18R1, INAVA, INPP5J, ISM1, ITGB3, IYD, JUP, KCNG4, KCNJ15, KCNJ16, KCNK5, KCNQ1, KIAA1671, KLK10, KRT7, LARGE2, LDHBP1, LIN28A, LIPG, LIPH, LPCAT2,
LRMDA, LSR, LTBR, MANSC1, MAOA, MARVELD2, MATN2, MINDY1, MLXIP, MMACHC, MMP15, MMRN2, MTND2P26, MTND5P11, MYH14, NALF2, NHSL3, NKX2-1, NOTCH4, OPA3, ORAI2, PARM1, PATJ, PAX8, PBXIP1,
PCDH12, PDE8B, PEX26, PHC1, PHC1P1, PKHD1L1, PLCD3, PLPP2, PLXDC1, PODXL, POR, POU5F1, PRAG1, PROM2, PRSS8, PTPRB, RAP1GAP, RAPGEF3, RBPMS2, RGL3, RMND5B, RP11-331G2.6, RPS6KA5, SACK1F, SCAMP4,
SCNN1A, SEPHS1, SH3BGRL2, SHE, SHROOM4, SLC25A29, SLC26A4, SLC26A7, SLC50A1, SLC5A5, SLC5A8, SLC7A3, SMOC2, SORD, SOX13, SPINT1, SPINT2, SPIRE2, ST3GAL2, SUMF2, SYNE4, TCF23, TCF7L1, TENT5B, TG,
TIE1, TINAGL1, TMC1, TMC4, TMEM120B, TMEM184A, TMEM204, TMT1A, TPO, TRIM41, TRIM72, TRIM73, TRPC6, TSHR, TSLIG3C, TSPAN18, VRTN, VSTM4, WDR72, ZBTB8B, ZDHHC24, ZFP42, ZNF556, ZNF90, ZSCAN10
